SB 525334
Homo sapiens, Probes & Drugs

Targets (4):
- SMAD3 (SMAD family member 3): cellular pActivity 7.15
- TGFB1 (transforming growth factor beta 1): cellular pActivity 7.15
- MTOR (mechanistic target of rapamycin kinase): cellular pActivity 5.28
- TGFBR1 (transforming growth factor beta receptor 1): biochemical pActivity 7.84; cellular pActivity 6.79
